Organism: Gallus gallus
Source: Gene Ontology annotations
Aspect: biological process
Evidence codes: IEA electronic annotation

Genes annotated directly (1):
- IGF2BP1 (insulin like growth factor 2 mRNA binding protein 1): involved in, IEA

GO term: regulation of mRNA stability involved in response to stress
Any process that modulates the propensity of mRNA molecules to degradation that is part of a change in state or activity of a cell as a result of an exogenous disturbance.
Identifier: GO:0010610
Parent terms: is a regulation of mRNA stability; part of cellular response to stress
